Transcription factor: FOXD4 (forkhead box D4)
Species: Homo sapiens
Database: ChEA3 tissue library, innate immunity
Content: genes co-expressed with the factor in samples of this tissue

Co-expressed genes (300):
FOXD4L1, LYPD3, OR5AU1, NPIPB7, MYH2, SSXP10, ZKSCAN8P2, IL31, TPRX2, IRS4, WASHC2A, GET4, HOXC13, POU1F1, SOST, TNFRSF10D, RPL23AP80, RPSAP44, MYH1, COX11P1, FNDC7, ALKAL1, TRIM64, UCP1, BTN1A1,
RNASEH1P1, SNAPC1, WASHC2C, KRT18P17, HSFY3P, SLC25A52, ANKRD26P1, PCDH19, OIT3, MRPS31P2, CTB-134H23.2, GJC2, IZUMO4, TRIM75, BHLHA15, CTD-2666L21.1, KRT8P11, GHC-602D8.2, C2orf66, RHOV, RP11-358N4.6, S100A14, RRAGC, WNT11, PPP1R14A,
MAGEA6, PHLDB3, NAALAD2, SLC6A13, TRIM64EP, PYY, OVOL3, HAO2, RP11-11A9.1, CREBRF, LATS2, TUFT1, FGF18, SCN11A, GAST, TEKT1, LGR5, CCL22, PLA2G12B, MST1R, NPY1R, HMGB1P20, AC010731.4, VN1R13P, C3orf18,
HNRNPCP1, SRD5A2, LORICRIN, OLFM5P, ANKRD31, TPTE2, ANO9, MAGEB17, RPS15AP36, CCL17, GOLGA6A, IL17REL, NUTM2F, THAP1, BAAT, MRPS15P1, PTP4A2P1, RNFT1P3, OVGP1, CCDC144NL, YTHDF3, SLC25A20P1, DNAJA1, AC017104.4, PIWIL2,
RP11-2C24.5, CBR3, FOXD1, RP11-35N6.6, ZDHHC18, AMPD1, GRIN2C, HPX, EVPLL, MMP25, TMEM81, OR6E1P, ERAS, ALX1, DNAJA1P6, HSPA6, AP000648.6, KCNN1, GPRC5C, TBCAP3, ATF4P4, HSPH1, SNX16, YTHDF1, CTRB2,
PCF11, RRN3, HSD11B2, ATF4P3, GAGE10, CEP162, FGF2, AURKC, OPALIN, DADB-110M10.7, XXBAC-BPG32J3.19, WHAMM, SNIP1, TTC41P, ELOVL4, H6PD, PDZD2, RHOF, GADD45A, RP11-313I2.7, FSCN1, BCRP3, ESX1, IER5, MAFG,
TRIM55, GABRR2, LAMP3, IMPG1, NPIPB6, RP11-104H15.12, RP11-69M1.4, GDF9, LIN52, AFF4, AQP10, TMPRSS9, PASD1, MYH4, OOSP1, POLR2A, AC006486.9, KRT18P21, JPH1, CLDN2, GP1BA, UBQLNL, IQCJ-SCHIP1, MIA-RAB4B, CYP2U1,
CDKL4, TBC1D22B, KB-1125A3.13, ENO3, HSPA4, PPM1D, BEST2, CAMSAP3, MAPK11, HYAL3, CIART, BIRC3, RP11-61N20.3, C1orf116, AKT1S1, CFAP53, MYLIP, TBC1D13, ZNF211, RP11-3L10.2, DNAI2, METTL21C, CRYBB3, KANK3, PYY2,
MAP3K14, PLD6, CFAP20, KLHL15, NUB1, LRSAM1, DLX2, AC018804.6, GAL3ST1, SPDYA, AGFG2, KLF5, TOMM34, SPPL3, RP11-50D9.4, LRRC61, ZBED10P, DEPP1, RP11-321N4.5, SLC25A25, RP11-241I20.4, GRTP1, SUPV3L1, NPAS4, CASZ1,
KRTAP5-1, GLS, GOLGA6B, GARIN1A, REM2, ODF4, RAB21, RIOK3, AP000445.2, KCTD4, CRIP1, GPR157, IKZF5, TG, GUCA2B, RP3-339A18.3, MORF4L1P4, ATOH7, ATP6V1C1, GLYR1, ARHGEF17, TTYH2, TGM4, CUL3, PKD1L3,
TINCR, GUCA1A, ZNF622, RP4-791K14.2, ZER1, YPEL5, ITIH3, RP11-407N17.2, SEMA7A, CST2, PWWP3B, PPFIBP2, SPINT2, ARL5AP3, LY75, UBE2SP2, TLX2, BTC, MAP3K19, RP11-358N4.5, SPRED2, ARHGAP22, NPIPB9, CDY18P, P2RX3,
IL4I1, RP11-472G23.3, HGD, VSX2, CD83, IGHE, AP001331.1, RP11-456P18.2, VXN, AUH, AC011530.4, ETV3, ATF4, SOCS5P3, PTHLH, PLIN4, FABP12, CATSPER4, NRG2, CACTIN, MAP3K13, GPN2, RAMP1, AKAP17A, NTF6A
